microRNA set: NAD biosynthetic process (GO:0009435)
Species: Mus musculus
Database: miEAA, GO Annotations indirect mature

microRNAs (16):
- mmu-miR-149-5p
- mmu-miR-194-5p
- mmu-miR-344d-3p
- mmu-miR-344e-3p
- mmu-miR-3572-3p
- mmu-miR-369-3p
- mmu-miR-374b-5p
- mmu-miR-410-3p
- mmu-miR-466d-5p
- mmu-miR-466i-5p
- mmu-miR-466k
- mmu-miR-466l-5p
- mmu-miR-466q
- mmu-miR-741-3p
- mmu-miR-743a-3p
- mmu-miR-743b-3p
